# Oculomotor synkinesis

Organism: Homo sapiens
Source: Human Phenotype Ontology gene annotations

Elevation of the upper eyelid on attempted downward gaze or adduction, adduction of the eye on attempted upward or downward gaze, and constriction of the pupil on attempted adduction.

Genes with this phenotype in their diseases (1):
- ACKR3 (atypical chemokine receptor 3): oculomotor-abducens synkinesis (OMIM:619215, 3/5)

Identifier: HP:0033851
Parent terms: is a Abnormality of eye movement
